Gene list: Myoclonus epilepsy
Species: Homo sapiens
Database: Enrichr library Rare Diseases GeneRIF ARCHS4 Predictions
Set type: genes associated with a disease
Resource: https://www.ncbi.nlm.nih.gov/gene/about-generif

Genes (200):
ABCA2, ABR, ADAM11, ADCY1, ADGRB2, AGAP2, AK5, APBA1, APBB1, APLP1, ARHGEF25, ARNT2, ASPNAT, ATP1A2, ATP1A3, ATP1B2, ATP2B2, ATP2B3, ATP6V0A1, ATP9A, B3GAT1, BRSK1, BSN, CA11, CABP1,
CADM2, CADM3, CALM1, CALM3, CAMK2A, CAMK2B, CAMK2N1, CAMKK2, CASKIN1, CCK, CDK5R2, CEND1, CHD5, CHN1, CHRM1, CLIP3, CLSTN3, CNTNAP1, CPLX1, CPLX2, CPNE6, DIRAS1, DIRAS2, DLG4, DLGAP1,
DNAJB2, DNAJC6, DNM1, DOCK3, EPB41L1, FAIM2, FAM131B, FAM163B, FAM168A, FBXL16, GABBR1, GABRA1, GABRD, GABRG2, GALNT17, GAS7, GDI1, GNAO1, GPRC5B, GRIN1, GRIN2A, GRIN2C, HAPLN4, HCN2, HPCA,
HPCAL4, IDS, IQSEC3, JPH3, KCNA2, KCNC1, KCNC3, KCNH3, KCNJ4, KCNJ9, KCNQ2, KCNS1, KCNT1, KIAA0513, KIF1A, KIF3C, KIF5A, KNDC1, LGI3, LMTK3, LYNX1, MAP1A, MAP3K10, MAPK8IP1, MAPK8IP2,
MAPRE3, MAPT, MBP, MCF2L, MTURN, NAPB, NCDN, NCS1, NDRG2, NDRG4, NFASC, NGEF, NPTX1, NPTXR, NRGN, NRXN2, NYAP1, OLFM1, PACSIN1, PAQR6, PCDHGC5, PDZD4, PEX5L, PHF24, PHYHIP,
PKD1, PLEKHB1, PNMA8B, PPFIA3, PPFIA4, PPP2R2C, PPP3R1, PREPL, PRKAR1B, PRRT2, PSD, RAB3A, RAB6B, RAP1GAP, RAPGEF4, RASGRF1, RBFOX1, RIMS3, RP5-1187M17.10, RPH3A, RUNDC3A, SCAMP5, SCN1B, SCN2A, SCN2B,
SEPTIN3, SEPTIN4, SEPTIN5, SLC12A5, SLC17A7, SLC1A2, SLC22A17, SLC25A23, SLC6A1, SLC6A17, SLC6A7, SLC8A2, SNAP25, SNAP91, SNCB, SNPH, SPTAN1, SPTBN4, SRCIN1, STX1A, STX1B, STXBP1, SULT4A1, SV2A, SV2B,
SYN1, SYN2, SYNGR1, SYNPR, SYP, SYT1, SYT11, SYT7, TEF, THRA, TMEM130, TMEM151B, TMEM59L, TMOD2, TOLLIP, TPPP, TSPAN7, TUBB4A, UNC13A, UNC5A, VAMP2, VSNL1, YWHAG, YWHAH, ZNF365
